Gene set: regulation of phosphatase activity
Species: Homo sapiens
Database: Harmonizome dataset GO Biological Process Annotations 2025
Description: Any process that modulates the rate or frequency of phosphatase activity. Phosphatases catalyze the hydrolysis of phosphoric monoesters, releasing inorganic phosphate. (Gene Ontology, GO_0010921)
Link: http://amigo.geneontology.org/amigo/term/GO:0010921
Set type: biological process
Association: gene-biological process associations from curated gene annotations
Measurement: association by literature curation

Genes (9):
- NHLRC1 (NHL repeat containing E3 ubiquitin protein ligase 1)
- URI1 (URI1 prefoldin like chaperone)
- CDK5RAP3 (CDK5 regulatory subunit associated protein 3)
- CHORDC1 (cysteine and histidine rich domain containing 1)
- ROCK1 (Rho associated coiled-coil containing protein kinase 1)
- CHP2 (calcineurin like EF-hand protein 2)
- BMP2 (bone morphogenetic protein 2)
- MTMR9 (myotubularin related protein 9)
- PPP1R17 (protein phosphatase 1 regulatory subunit 17)
